Gene set: exposure
Species: Homo sapiens
Database: Harmonizome dataset Phosphosite Textmining Biological Term Annotations
Description: The act of subjecting someone or something to an influencing experience. E.g. exposure to cigarette smoke (Experimental Factor Ontology, EFO_0000487)
Set type: biological term
Association: protein-biological term associations by occurrence of biological term in abstracts of publications describing phosphosite on protein
Measurement: association by text-mining

Genes (322):
ARHGAP5 CDC25C KRT8 ATR STMN2 WWOX KDR YAP1 HNRNPA1 KCNB1 BAD IKBKB GRIA3 TRPV4 GATA4 OXSR1 RAF1 NTRK1 MYF6 RIPK2 BCHE VCL CAD RHO PRKCE
OPRD1 COIL MDM2 MAPK12 H3-3A RPS6KA1 CDKN1B MCTS1 PDE6H NTRK2 SMAD2 ASCL1 CHAT SPHK1 LRP6 HNRNPD HCN2 LYN BCL10 CASR MET PKLR SIRT1 NFATC2 STAT3
TH STXBP3 PPP1R1B DYRK2 NOS3 SYNGAP1 EIF2S1 NSD2 PRKD1 PAK1 ABL2 LIMK1 PNPT1 ITGA4 MYOD1 LIPE S100A11 CHUK MAPK14 VASP ITGB4 SYN1 SMPD1 SCNN1B ACIN1
SMC1A GABBR2 BIRC5 ERBB3 GRIA4 GNG12 HSPB6 MAPK15 GOLGA2 BAK1 MCL1 TLX1 RBM4 STAT6 PKN1 CEBPB CDKN1A CACYBP TRPV1 CTBP1 RPS6KB1 MITF GFPT1 KCNJ3 NCF1
UGT1A10 RELA EIF4EBP1 H2AX H2BC3 ALOX5 GRM1 PLSCR1 BRCA1 CTNNB1 MCM3 THOP1 NOX5 SLC1A2 LY96 HTRA2 PRKCB AANAT PPP2CA CRYAB AURKA PDE6G STAT1 BCL2L11 CDC25A
CHRM2 BCL2L1 PROS1 ADRB2 AVPR2 RYR1 PTK2B CHEK1 H3-3B GYS1 NOS1 TBC1D4 SSTR2 DRD1 RGS9 CHEK2 MSN RXRA MCC GRIA2 CYP19A1 PRKCG ARFGEF1 OPRK1 SLC14A2
CFTR XRCC4 GRK1 ESR1 MAPK8IP3 RB1 SLC4A3 CLCN3 RUNX1 CDK1 EP300 TACC3 GRIA1 OPRM1 RPA2 ERBB2 TRIM28 KCNMA1 EGFR TERT RHOA PRKCD NFE2L2 NFKBIA CASP8
ATP2A2 GSK3A AHR NPR1 PTPRA NR2C1 AKT2 SLC12A3 TNNI3 GSK3B FOSB GATA1 MPL MTOR SCN5A ITGB3 ADCY3 MKNK1 PDGFRB KRT18 ACE CAMK2A CREB1 GJA1 FOXO1
STAT2 PTEN INSR ACACA PLCB3 SH3BP4 MARCKS PPP1R14A GRK7 PXN ELK1 MAPK7 CDC25B NRIP1 ADD1 CDK2 IRS1 MAP2K6 STAT5A MDM4 NR3C1 ADORA2A LIMK2 MYC GRIN2B
AURKB AQP4 SRC LHX3 ATM SMAD3 ADRB1 RPS6 EIF4E AKT1 ATF1 PRKAA1 PLIN1 LCK VIM PLA2G4A CCDC6 NFKB1 ITGB1 CAV1 STK39 IRF3 APOBEC1 TP53 PPP1R12A
CFL1 UGT1A7 GUCY1A1 ICAM1 IRF7 ADRA2A L1CAM PTGIR SMPD3 ERN1 NBN ATF2 DRD4 STAT5B BAX LASP1 WNK1 SLN NOS2 MAP3K1 DAPK1 TRHR CCND1 LTB4R GJA4
CTTN PEA15 SLC12A2 SUB1 MAPK8 GP1BB PAG1 STK11 PLN JAK2 ELAVL1 P2RY1 POLR2A PECAM1 ABL1 SLC9A3 BCL2 H3C1 PTK2 F5 PRKDC PDPK1 PPP1R13L AQP2 BLM
RAD51 ATP1A1 KCNE3 RAD52 KIT SOX9 TP63 MAPK3 SLC1A1 GAP43 HSPB1 JUN GLRA3 PIK3C2A NEFL TOPBP1 YBX1 PRKRA MAP2K1 MAPKAPK2 PRKCZ MAPK1
